GO term: arachidonate epoxygenase activity
Species: Sus scrofa
Database: Gene Ontology annotations
Description: Catalysis of an NADPH- and oxygen-dependent reaction that converts arachidonic acid to a cis-epoxyeicosatrienoic acid.
Identifier: GO:0008392
Synonyms: arachidonic acid epoxygenase activity
Parent terms: is a arachidonate monooxygenase activity
Aspect: molecular function
Evidence codes: IBA biological aspect of ancestor

Genes annotated directly: enables, IBA (4):
CYP2B6B, CYP2E1, CYP2F1, CYP2G2
